# ZNF77 (zinc finger protein 77)

Organism: Homo sapiens
Source: ChEA3 tissue library, upper GI
Content: genes co-expressed with the factor in samples of this tissue

Co-expressed genes (300):
RP4-612C19.1, SERINC4, AP000619.5, SETP20, TXNP3, RP4-700A9.1, RP11-190G13.4, RP11-1267H10.4, RP4-633I8.3, RP11-115L11.1, HNRNPA1P21, TEX29, RP11-277B15.1, AC104308.2, RP11-681N23.1, TRIM63, GJC2, RP11-429A20.2, RPL21P38, AURKC, RP11-416L21.1, MRPL39, PPARG, LGALS2, AMHR2,
HPDL, GLTPD2, SATL1, FKBP1B, RP11-278L15.6, RPL30P14, FTLP5, CCKBR, AC009977.1, CFL1P5, CTB-102L5.4, SLFNL1, ZNF296, FCMR, OR5AC4P, CTBP2P8, RPS24P12, SLCO2A1, DEFB119, SH2D4B, RP5-849L7.1, AMD1P2, RP3-510O8.3, H2AC18, FADS2B,
CTA-125H2.3, RP11-58A17.2, OR10H3, RP11-546B8.6, RP11-359I18.1, RP11-528A10.2, RHO, OR10G6, IL22, C5orf52, OR4A43P, CIR1P2, RPL12P26, RPL7P55, HAUS6P2, OR2X1P, RP11-126O22.4, AP000445.1, TUBB8P9, RPL12P22, ADRA2B, UBE2V2P3, ARHGAP42P3, AC090283.3, ZNF479,
KISS1R, NF1P11, ZNF92P2, CCDC54, HSPD1P21, PAGE3, RPL6P9, RP3-416J7.1, BRD7P6, IZUMO3, RFPL4AP6, AC115617.2, PSMC1P12, RP11-98P2.1, NF1P4, PRELID3BP1, PABPC1L2B, RP11-548K12.12, OR2H4P, RP11-192B18.1, RP11-311D14.1, RP11-49I11.3, GPR149, CCDC134, RELL1,
CALR4P, OR4A7P, H2AC16, RP11-126O22.2, LL22NC03-88E1.18, NPM1P10, RPL21P40, PPATP2, RBBP8NL, H2AC21, LSM6P2, MYBPC3, ARR3, KIF4CP, ANO3, ARSH, TCHHL1, RP11-33E15.1, ARL14, RPS24P6, CFTRP3, FCRL4, RP11-389C8.1, MIA-RAB4B, TCP11X1,
TMEM225, ERAS, RP11-420K14.6, CA5AP1, HSD3B2, ZNF79, FBP2, ABCC12, ADGRE4P, CDK2AP2, RPL6P12, AC003682.17, DUX4L26, RP11-493E3.1, BOLA3P4, RBMX2P2, CENPCP1, GUCY2D, PHB1P15, ZSCAN5C, ADAMTS7P3, OCM, RPS27AP3, XXBAC-BPG111L9.8, B3GNT6,
RPS12P23, P2RY8, ZNF808, METTL25B, YBX1P8, HLA-G, PTGES3P1, NME8, DENND10P1, RPL12P17, MTND5P2, GS1-124K5.10, MFSD6L, ABCF2P1, RP11-588L15.1, HMGN1P36, CH17-39B16.2, AC009506.2, FUNDC2P2, RP11-61D1.3, STPG3, AC018892.9, DOCK11P1, HOXB1, CRKL,
CLCP2, LRRC37A14P, MTRNR2L2, RP11-1166P10.8, SLC13A2, UBE2D3P2, RP11-420A21.1, RPSAP2, FRMD7, GATA5, PPARGC1B, RPL7P52, TMEM238L, CACFD1, TRPM2, BRD7P1, AC003002.4, RPSAP55, CHKA, THEMIS, PKMP1, HMGB1P14, TAS2R5, RP11-7D5.2, KLRF2,
PARP10, KRT18P22, NBEAL2, RP4-740C4.5, GS1-259H13.7, CTD-2372A4.1, PRDX3P4, RP1-317E23.6, KLHL25, SDCBPP1, TTLL11, RP13-128O4.3, RP11-474L23.3, AQP7P1, YBX1P4, CTC-490E21.13, RP11-1396O13.2, RP11-216L13.16, RP11-613M5.1, RP11-156P1.2, CCNL2P1, MPPE1P1, EML2, RP11-475E11.2, AWAT1,
DBNDD2, FP325331.1, RBMXL2, PAICSP5, RP1-138B7.6, RP1-302D9.5, CTD-2550O8.5, RP11-177C12.1, TMEM185AP1, S1PR5, NLRP9, PHB1P6, UCK2, C21orf140, SULT1C2P2, CTA-313A17.5, POU5F1P4, CTC-281F24.5, RPL6P21, FER1L4, EGLN3P1, OR10AD1, PAWR, AC255093.2, ASS1P12,
CH17-333M13.1, PSMC1P8, PGAM1P7, SNRPGP4, HCG4, OR2A15P, NBPF12, KRTAP5-1, RP11-20I23.1, EVX2, CDH16, RPL32P31, BRWD1P2, RP11-471B18.1, ZNF33BP1, RP4-620E11.4, AGXT2, P2RY2, DEDD2, AL034550.1, TBC1D28, ZAN, AC016292.3, LUZP4P1, DPPA3P1,
HMGN1P17, AC098824.6, ENPP7P6, OR7E128P, RP11-382N13.1, SLC28A1, TPM3P1, KCNS1, KNOP1P2, CDC42BPG, C22orf23, NANOGP4, OR2AJ1, RP11-187E13.3, ATP6V1G1P4, RP11-576N17.3, RNF133, TRIM53AP, KRTAP9-6, RP1-93L7.4, OR13E1P, ESR1, AC068137.13, BZW1P1, RP11-304C16.3
